Organism: Homo sapiens
Source: Probes & Drugs

Targets (16):
- KMT2A (lysine methyltransferase 2A): biochemical pActivity 4.4
- ADORA1 (adenosine A1 receptor): inhibitor, antagonist; biochemical pActivity 8.8; cellular pActivity 8.6
- PMP22 (peripheral myelin protein 22): biochemical pActivity 4.07
- HIF1A (hypoxia inducible factor 1 subunit alpha): biochemical pActivity 5.0
- ADORA2A (adenosine A2a receptor): inhibitor, antagonist; biochemical pActivity 6.9; cellular pActivity 6.65
- MEN1 (menin 1): biochemical pActivity 4.4
- CYP1A2 (cytochrome P450 family 1 subfamily A member 2): biochemical pActivity 6.6
- ADORA3 (adenosine A3 receptor): inhibitor, antagonist; biochemical pActivity 6.01; cellular pActivity 5.89
- TSHR (thyroid stimulating hormone receptor): biochemical pActivity 5.2
- P2RY2 (purinergic receptor P2Y2): biochemical pActivity 9.85
- GMNN (geminin DNA replication inhibitor): biochemical pActivity 4.8
- ADORA2B (adenosine A2b receptor): biochemical pActivity 6.5; cellular pActivity 6.8
- LMNA (lamin A/C): biochemical pActivity 4.6
- CHRM1 (cholinergic receptor muscarinic 1): biochemical pActivity 4.65
- RORC (RAR related orphan receptor C): biochemical pActivity 4.45
- NT5E (5'-nucleotidase ecto): inhibitor

Compound: DPCPX
